'de novo' GDP-L-fucose biosynthetic process
Mus musculus, Gene Ontology annotations

The chemical reactions and pathways resulting in the formation of GDP-L-fucose from GDP-D-mannose via GDP-4-dehydro-6-deoxy-D-mannose, requiring the functions of GDP-mannose 4,6-dehydratase (EC:4.2.1.47) and GDP-L-fucose synthase (EC:1.1.1.271).

Identifier: GO:0042351
Synonyms: 'de novo' GDP-L-fucose anabolism; 'de novo' GDP-L-fucose biosynthesis; 'de novo' GDP-L-fucose formation; 'de novo' GDP-L-fucose synthesis; GDP-L-fucose biosynthesis, de novo pathway; GDP-L-fucose biosynthetic process, de novo pathway
Parent terms: is a GDP-mannose metabolic process; is a GDP-L-fucose biosynthetic process
Aspect: biological process
Evidence codes: IBA biological aspect of ancestor; IEA electronic annotation; IMP mutant phenotype; ISO sequence orthology; ISS sequence or structural similarity

Genes annotated directly (3):
- Gfus (GDP-L-fucose synthase): involved in, IMP PMID:12186857; IEA; ISO
- Slc35c1 (solute carrier family 35, member C1): involved in, IMP PMID:17276979
- Gmds (GDP-mannose 4, 6-dehydratase): involved in, ISS; IBA; IEA; ISO; 1 more
